microRNA set: RP11-127L20.5
Species: Homo sapiens
Database: miEAA, NPInter precursor

microRNAs (1):
hsa-mir-222
